focal adhesion assembly
Homo sapiens, Harmonizome dataset GO Biological Process Annotations

The aggregation and bonding together of a set of components to form a focal adhesion, a complex of intracellular signaling and structural proteins that provides a structural link between the internal actin cytoskeleton and the ECM, and also function as a locus of signal transduction activity. (Gene Ontology, GO_0048041)

Link: http://amigo.geneontology.org/amigo/term/GO:0048041
Set type: biological process
Association: gene-biological process associations from curated gene annotations
Measurement: association by literature curation

Genes (24):
- ACTN1 (actinin alpha 1)
- ACTN2 (actinin alpha 2)
- ACTN3 (actinin alpha 3)
- AJUBA (ajuba LIM protein)
- ARHGAP6 (Rho GTPase activating protein 6)
- ARHGEF7 (Rho guanine nucleotide exchange factor 7)
- BCL2 (BCL2 apoptosis regulator)
- CTTN (cortactin)
- DLC1 (DLC1 Rho GTPase activating protein)
- FERMT2 (FERM domain containing kindlin 2)
- LAMA5 (laminin subunit alpha 5)
- PDPK1 (3-phosphoinositide dependent protein kinase 1)
- PIP5K1A (phosphatidylinositol-4-phosphate 5-kinase type 1 alpha)
- PTK2B (protein tyrosine kinase 2 beta)
- PTPRK (protein tyrosine phosphatase receptor type K)
- PXN (paxillin)
- RCC2 (regulator of chromosome condensation 2)
- RHOD (ras homolog family member D)
- SORBS1 (sorbin and SH3 domain containing 1)
- TAOK2 (TAO kinase 2)
- TESK2 (testis associated actin remodelling kinase 2)
- THY1 (Thy-1 cell surface antigen)
- TRIP6 (thyroid hormone receptor interactor 6)
- WHAMM (WASP homolog associated with actin, golgi membranes and microtubules)
